Organism: Homo sapiens
Source: MSigDB 2026.2.Hs, GO biological process

Members (10):
ACTL6A, INO80, RUVBL1, INO80D, NFRKB, YY1, RUVBL2, INO80C, ACTR8, TFPT

Gene set: GOBP_POSITIVE_REGULATION_OF_TELOMERE_MAINTENANCE_IN_RESPONSE_TO_DNA_DAMAGE
positive regulation of telomere maintenance in response to DNA damage
Exact source: GO:1904507
